DRD5
Homo sapiens, Harmonizome dataset Pathway Commons Protein-Protein Interactions

dopamine receptor D5. This gene encodes the D5 subtype of the dopamine receptor. The D5 subtype is a G-protein coupled receptor which stimulates adenylyl cyclase. This receptor is expressed in neurons in the limbic regions of the brain. It has a 10-fold higher affinity for dopamine than the D1 subtype. Pseudogenes related to this gene reside on chromosomes 1 and 2. [provided by RefSeq, Jul 2008] (NCBI Entrez Gene Database, 1816)

Link: http://www.ncbi.nlm.nih.gov/gene/1816
Set type: interacting protein
Association: protein-protein associations from low-throughput or high-throughput protein-protein interaction data
Measurement: association by data aggregation

Genes (13):
- GABRG2 (gamma-aminobutyric acid type A receptor subunit gamma2)
- GNA12 (G protein subunit alpha 12)
- GNA13 (G protein subunit alpha 13)
- GNAZ (G protein subunit alpha z)
- NCS1 (neuronal calcium sensor 1)
- SNAP23 (synaptosome associated protein 23)
- SNAP25 (synaptosome associated protein 25)
- SNAP29 (synaptosome associated protein 29)
- STX3 (syntaxin 3)
- VAMP1 (vesicle associated membrane protein 1)
- VAMP2 (vesicle associated membrane protein 2)
- VAMP3 (vesicle associated membrane protein 3)
- VAMP8 (vesicle associated membrane protein 8)
